Organism: Homo sapiens
Source: Enrichr library Rummagene kinases
Set type: gene sets mined from supplementary tables of open-access papers
Resource: https://rummagene.com/

Genes (37):
- C1QB (complement C1q B chain)
- WIPF1 (WAS/WASL interacting protein family member 1)
- ITGA3 (integrin subunit alpha 3)
- CD4 (CD4 molecule)
- PTPRC (protein tyrosine phosphatase receptor type C)
- PECAM1 (platelet and endothelial cell adhesion molecule 1)
- C1QA (complement C1q A chain)
- HLA-DRB1 (major histocompatibility complex, class II, DR beta 1)
- LAIR2 (leukocyte associated immunoglobulin like receptor 2)
- ZEB2 (zinc finger E-box binding homeobox 2)
- CD14 (CD14 molecule)
- HLA-DRB5 (major histocompatibility complex, class II, DR beta 5)
- FCER1G (Fc epsilon receptor Ig)
- CD74 (CD74 molecule)
- ENG (endoglin)
- LAMA5 (laminin subunit alpha 5)
- LCP1 (lymphocyte cytosolic protein 1)
- HLA-DRB3 (major histocompatibility complex, class II, DR beta 3)
- CD163 (CD163 molecule)
- A2M (alpha-2-macroglobulin)
- CD53 (CD53 molecule)
- TNFRSF1B (TNF receptor superfamily member 1B)
- HLA-DMB (major histocompatibility complex, class II, DM beta)
- KRT18 (keratin 18)
- CYBB (cytochrome b-245 beta chain)
- IL10RA (interleukin 10 receptor subunit alpha)
- HLA-DRB4 (major histocompatibility complex, class II, DR beta 4)
- FCGR1BP (Fc gamma receptor Ib, pseudogene)
- CTSS (cathepsin S)
- LAIR1 (leukocyte associated immunoglobulin like receptor 1)
- HLA-DMA (major histocompatibility complex, class II, DM alpha)
- MS4A6E (membrane spanning 4-domains A6E)
- HLA-DRA (major histocompatibility complex, class II, DR alpha)
- GIMAP4 (GTPase, IMAP family member 4)
- ITGB2 (integrin subunit beta 2)
- MS4A6A (membrane spanning 4-domains A6A)
- FCGR1A (Fc gamma receptor Ia)

Gene set: PMC10351128-12943 2023 1816 MOESM1 ESM.pdf-0-CSF1R CSF1R
Study: PMC10351128
